Organism: Homo sapiens
Source: TransmiR v3, ChIP-seq

Level 1: binding at a predicted promoter (1):
- hsa-mir-12136

Level 2: binding at a promoter supported by high-throughput data (1):
hsa-mir-612

Transcription factor: CSRNP3 (cysteine and serine rich nuclear protein 3)
